ZNF761 (zinc finger protein 761)
Homo sapiens, ChEA3 tissue library, circulatory

Content: genes co-expressed with the factor in samples of this tissue

Co-expressed genes (300):
ZNF28 ZNF813 SPICE1 MTERF1 ZNF765 KRR1 GTPBP10 PIK3C3 PIBF1 DCUN1D1 ZNF252P CCNT1 ZNF626 MIOS TBC1D31 CEP57L1 PTCD3 THOC1 ZNF260 PDXDC2P ZNF234 MCM9 PALS2 SBNO1 MATR3
PEX1 TASOR FMR1 POLI PPP1R12A POLK GPALPP1 MTX3 TTC17 ZNF639 ERBIN ZFX LRRC49 ESCO1 TRIP11 PARG UBR2 CTD-2245F17.3 DCUN1D4 TRAPPC13 FBXO3 THAP6 TTC14 CEP290 MFSD8
PYGO1 CEP97 ZNF780A ZNF93 CNTLN ZRANB3 TENT2 LIN7C ZNF594 RUFY2 STXBP4 HERC4 RPGRIP1L NPHP3 CREB1 POGLUT1 ZNG1A KLHL8 STAM2 MSANTD4 MORC3 RBAK METTL15 ZNF573 NHLRC3
HBS1L ZNF484 IFT88 THAP5 APPL1 ZNF667 GNAI3 ATF2 CACUL1 TMEM260 PHF3 ZNF841 ZNF557 MARCHF7 NBEAL1 USP45 SIKE1 ZNF605 TBC1D32 UEVLD ZNF440 BROX TRNT1 CCSAP ABRAXAS1
TMEM67 CCNC ALG10B KRABD5 ALG11 ZNF514 ZNF638 CEP44 TYW5 WDR89 SP3 NIN AKAP9 BRWD1 RAB11FIP2 MLH3 ACAP2 ZCCHC7 MIA2 DNAL1 ZZZ3 ZNF225 ERCC6L2 SRBD1 NAPB
GALK2 SDCCAG8 DNAJB14 ZNF568 TOGARAM1 ATAD1 ASCC1 CPLANE1 SLC35A3 ZNF829 ZNF570 GIN1 SYNJ2BP DNAJC24 GCFC2 NAA25 TCEANC2 ST7L USP34 RLIM ZCCHC9 TSNAX METTL14 ZMYM6 ZNF621
HSPA4L RXYLT1 ZNF564 VPS54 CTDSPL2 MYO9A ZNF644 SNX14 LYRM7 ZFP30 HCFC2 OTUD6B RPE PPP4R3B ZNF624 LARP1B TTC39B N4BP2 S100PBP FBXO22 NCOA3 PTEN UBA6 CEP120 NAPG
PTAR1 CLHC1 KIF27 FOXN2 RUFY3 DICER1 CEP350 AMN1 PPWD1 UFL1 MED13 SRP72P2 SMAD2 ZNF451 DPP8 RASA2 ZNF525 DMTF1 EEA1 ZNF766 SOS2 ZNF548 PTBP2 BLTP1 ZNF160
PAPOLG CIBAR1 GIGYF2 SETX BDP1 CARF ZNF616 RP11-113D6.10 SPOPL SOCS6 E2F5 OTULIN CCDC14 BTAF1 TLK1 RIF1 ARL6 SREK1 CASP8AP2 ZNF559 FER SHQ1 HACE1 NEK4 GDAP2
CCDC18 TMEM184C DCHS2 PTGR2 SKIL ZNF788P TMEM161B ZNF432 THUMPD1 ZNF426 AVL9 KMT5B KTN1 ANGEL2 SAR1B PDS5B USF3 MINDY2 REST ZNF420 CUL5 TVP23B TATDN1 ZNF24 RBM27
TOR1AIP2 NUP42 ZNF25 MGA DCAF16 RAD50 TAOK1 EDRF1 LTN1 BBX ZBTB35 THADA USP15 IBTK TBL1XR1 ZFAND1 ZC3H14 SETD4 UTP23 MRE11 PIK3CA ZNF611 ARFGEF1 PFN1P2 RAB3GAP2
PDZD8 ZNF224 ZNF583 TRAPPC8 SMAD5 TRIM33 RAPGEF6 STAG1 GK5 INPP5B AP5M1 KLHL42 MDM2 SS18 CCDC66 ZNF844 C17orf75 CEP85L ZNF850 ZSCAN29 UBE2W SNRNP48 ARID2 AFTPH ZNF737
